Transcription factor: TGIF2 (TGFB induced factor homeobox 2)
Species: Homo sapiens
Database: ChEA3 tissue library, all tissues
Content: genes co-expressed with the factor in samples of this tissue

Co-expressed genes (300):
HNRNPA1 PAICS NR6A1 LDHB NASP APEX1 L1TD1 ZFP42 AASS TERF1 TRIM71 PHC1 SINHCAF XRCC5 NPM1 USP44 MSH2 HSPD1 HMGB1 ILF2 HSP90AB1 CRIPTO CCNB2 HELLS IL22
SALL2 MCM3 EEF1A1 IL17F AK4 KPNA2 HNRNPA2B1 PIMREG IDH1 SLC7A3 LSM12 HMGB3 KANSL2 SLC16A1 RAN NAP1L1 GINS2 DEPDC1B VRTN DCAF13 LIN28A PPAT PSAT1 POLR3G BCAT1
DNMT3B MAD2L1 RP11-240B13.2 TIMCC CBX2 WDHD1 IGF2BP1 G3BP1 KNSTRN GLDC ZIC2 NANOG GINS1 RPS3 SEPHS1 SKA3 ABHD12B DCP2 NAA15 EIF4E BIRC5 TRIM24 EIF2S3 VRK1 HMGB2
SUPT16H NONO TMPO UGP2 SSB CNMD NAE1 CRIPTO3 SRSF3 TMEM97 NUSAP1 HNRNPC SF3A3 HNRNPR MCM7 TCF7L1 IGF2BP3 SALL4 TTK HNRNPF CDCA7 LIN28B SYNCRIP CDCA7L CDC25C
PARP1 BUB1B NOL11 SMARCC1 H2AZ1 C13orf42 PSMB5 RFC3 PSIP1 AURKB CENPI ZSCAN10 DNMT3A NUDT15 ARID3B AGO1 PARPBP ATIC KIF15 NUP54 NLGN4X TGIF1 KIF22 WDR43 BLM
NUDCD1 ZNF286A CCNB1 GGCT ZNF121 LRRN1 STK26 RCC2 GDI2 CBX5 ADH5 RPLP0 HHLA1 UNG SRSF7 PSMA3 CSNK2A1 BEND3 ANP32E NUTF2 IPO5 SRSF10 JARID2 PTMA CCT6A
UBE2G1 EIF3E BAG4 ENAH RAD51AP1 TRIM59 FANCD2 TPI1 JADE1 PDHB HNRNPA0 TEAD2 VSIG10 HNRNPD IMPDH2 RPL3 PRR11 RPL29 CIP2A TCERG1 EPHA1 DPPA4 ATAD5 MAD2L2 GTF2E1
AHCY TP53 MEST RAD54L RBPMS2 MTA3 CHEK1 SLC2A3 PSMB6 THRAP3 FZD7 NOB1 REST ILF3 RRM1 UTP20 PFAS BNIP3P17 TET1 RAD54B STARD7 NHEJ1 XRCC6 SNX5 CKS2
PLCXD1 C18orf54 KIF20A CDC6 MIS18A SERBP1 RBBP9 PLK4 TTF2 TFAM EIF3M CCNG1 SEMA6A TIMELESS CENPU RBBP4 KIF23 BUB1 ZNF281 KNOP1 TOP2A ARID2 PRDM14 MAK16 SNRPA1
RP11-91P24.1 HAUS1 UBE2C CHEK2 CDC25A RP11-255H23.2 SMC3 GULP1 EXOSC8 PTBP2 SUMO2 NUP107 STX19 CSE1L NUF2 CENPE DDIAS GMNN ENO1 ZNF732 C4orf46 ECT2 DNAJA2 LAPTM4B RRP15
RANBP17 RP11-101B14.1 CECR2 SLC39A10 MCM4 FDFT1 TSPAN6 NUP43 KIF11 PLK1 SNRPD1 CCNF HJURP DSCC1 ANKRD10 CCT8 RASL11B BCCIP BRCA1 NUP160 PRPF40A MCM5 ACAT2 PSMA4 SLC25A13
CKAP2 FRAS1 CYP2S1 TSR1 HNRNPDL FANCB ZDHHC23 RUVBL1 MDK NSDHL CLDN6 CDCA5 RFC4 ZIK1 FANCI EXOSC2 SUMO1 ZNF649 CKS1B TCP1 PIF1 HMGA2 PNN ADNP2 ZNF738
